# Txnip

Organism: Mus musculus
Source: miEAA, miRTarBase mature

microRNAs (5):
mmu-miR-17-3p, mmu-miR-301b-3p, mmu-miR-149-5p, mmu-miR-15a-5p, mmu-miR-19b-3p
